GMP binding
Sus scrofa, Gene Ontology annotations

Binding to GMP, guanosine monophosphate.

Identifier: GO:0019002
Parent terms: is a guanyl ribonucleotide binding; is a anion binding
Aspect: molecular function
Evidence codes: IEA electronic annotation

Genes annotated directly (1):
- RAB26 (RAB26, member RAS oncogene family): enables, IEA
